# WAY-350377

Organism: Homo sapiens
Source: Probes & Drugs

Targets (16):
- ALDH1A1 (aldehyde dehydrogenase 1 family member A1): biochemical pActivity 4.7
- APBA1 (amyloid beta precursor protein binding family A member 1): biochemical pActivity 4.8
- BLM (BLM RecQ like helicase): biochemical pActivity 4.65
- CACNA1B (calcium voltage-gated channel subunit alpha1 B): biochemical pActivity 4.8
- FFP: biochemical pActivity 4.8
- KDM4E (lysine demethylase 4E): biochemical pActivity 4.5
- L3MBTL1 (L3MBTL histone methyl-lysine binding protein 1): biochemical pActivity 4.6
- MAPT (microtubule associated protein tau): biochemical pActivity 4.6
- MCL1 (MCL1 apoptosis regulator, BCL2 family member): biochemical pActivity 5.36
- POLB (DNA polymerase beta): biochemical pActivity 4.9
- RECQL (RecQ like helicase): biochemical pActivity 4.55
- SAE1 (SUMO1 activating enzyme subunit 1): biochemical pActivity 5.58
- TDP1 (tyrosyl-DNA phosphodiesterase 1): biochemical pActivity 4.95
- TGR: biochemical pActivity 4.8
- UBA2 (ubiquitin like modifier activating enzyme 2): biochemical pActivity 5.58
- UBE2I (ubiquitin conjugating enzyme E2 I): biochemical pActivity 5.58
